# Ramond-Elliott neurodevelopmental syndrome

Organism: Danio rerio
Source: Alliance of Genome Resources disease annotations
Evidence codes: IEA electronic annotation

An autosomal dominant intellectual developmental disorder characterized by global developmental delay, hypotonia, delayed walking or inability to walk, impaired intellectual development that is usually severe, and poor or absent speech that has material basis in heterozygous mutation in the TRA2B gene on chromosome 3q27.

Associated genes (1):
- tra2b (transformer 2 beta homolog): implicated via orthology, IEA based on TRA2B (Hsa)

Identifier: DOID:0070715
Parent terms: is a autosomal dominant intellectual developmental disorder
